# ARHGEF3

Organism: Homo sapiens
Source: miEAA, NPInter precursor

microRNAs (2):
hsa-mir-6807, hsa-mir-194-2
